Organism: Homo sapiens
Source: GTRD 20.06
Method: at least one ChIP-seq meta-cluster of the factor in the promoter, -1000 to +100 bp from the transcription start site

Bound genes (10):
- AC020931.1
- AC119396.1
- ANGEL1 (angel homolog 1)
- ENSG00000231933
- FTO (FTO alpha-ketoglutarate dependent dioxygenase)
- LOC100289091 (ATP synthase membrane subunit g pseudogene)
- NEK7 (NIMA related kinase 7)
- RNU6-1224P (RNA, U6 small nuclear 1224, pseudogene)
- SHFL (shiftless antiviral inhibitor of ribosomal frameshifting)
- TAB2-AS1 (TAB2 antisense RNA 1)

Factor: ZNF112 (zinc finger protein 112)
